PMC4065264-supp G3.113.009936 TableS11.xls-Target Corr Up-Reg miRs-Unnamed 1
Homo sapiens, Enrichr library Rummagene signatures

Study: PMC4065264
Set type: gene sets mined from supplementary tables of open-access papers
Resource: https://rummagene.com/

Labelled up (702):
AADAT, ABHD5, ACAD10, ACADM, ACADS, ACCS, ACOT11, ACOT13, ADI1, ADM, ADTRP, AFDN, AGK, AGO1, AGO4, AHCYL2, AK9, ALDH3A2, ALG13, ANGEL2, ANKH, ANKMY2, ANKRD40, ANKRD46, ANXA5,
AP1B1, AP1M1, AP1S1, APEH, AQP3, ARF5, ARFIP2, ARHGAP10, ARHGAP18, ARHGEF3, ARL1, ARL4D, ARL6, ARMC1, ARPC5L, ASCC2, ASF1B, ASPA, ATG10, ATG14, ATP6V0A2, ATP6V0E2, ATP8B3, ATXN7L3B, AURKB,
B4GALT3, B4GALT6, B4GALT7, B4GAT1, B9D1, BANF1, BAZ1B, BBS9, BCL2L2, BET1, BIRC5, BMP2, BMPR1A, BOLA1, BORCS5, BTBD10, C1QTNF1, CABIN1, CACFD1, CACUL1, CADPS2, CALCOCO1, CALD1, CAMK2A, CAPRIN1,
CARNS1, CC2D1A, CCDC183, CCDC43, CCDC92, CCNB2, CD3D, CD99, CD99L2, CDAN1, CDC42BPA, CDC42BPB, CDC45, CDC7, CDH23, CDIP1, CDK1, CDK5, CDSN, CENPI, CENPK, CENPM, CENPN, CEP72, CEP85,
CFAP20, CFAP97, CGREF1, CHCHD3, CHMP7, CHRNB1, CHST1, CHST10, CHTF18, CHURC1, CIAO1, CIB1, CLBA1, CLYBL, CNST, CNTLN, COMMD4, COPS4, COPZ2, COQ10A, CPM, CPPED1, CREB3L3, CRTAM, CSTF1,
CTNNA1, CTPS1, CTPS2, CUL2, CXCR3, CXCR6, CXXC5, CYB561, CYC1, CYP2U1, CYSRT1, DARS2, DBN1, DBT, DCAF17, DCLRE1A, DCTN2, DCUN1D4, DDAH2, DDHD1, DDX31, DECR2, DGKE, DIAPH3, DIP2A,
DIS3L, DMAC2L, DMD, DNAJA3, DNAJC18, DNAJC24, DNAJC27, DNAJC30, DOCK6, DOLPP1, DPAGT1, DRC4, DSTYK, DTWD1, DUS1L, DUS2, DUSP19, DUSP23, DUSP3, DYM, DZIP1, EBP, ECT2, EDC3, EEIG2,
EIF4EBP2, ELMOD2, ELOF1, EMC4, ENDOD1, ENDOU, ERAL1, ERI3, EVI5L, F2RL2, FAABTP, FAAP24, FABP5, FABP5P3, FAM167A, FAM199X, FASTKD1, FBXL2, FBXO21, FBXO22, FBXO36, FBXO47, FBXO8, FBXW9, FCGRT,
FECH, FGD1, FGG, FITM2, FKBP8, FLNB, FMO5, FNDC4, FNDC5, FRS3, FSTL3, FTO, FYTTD1, FZD7, GABPB2, GALE, GALM, GALT, GAMT, GAS2, GATB, GATC, GCDH, GDPD5, GFER,
GFOD2, GGA2, GGCX, GINS1, GINS3, GLCE, GLO1, GLTP, GMNN, GOLGA1, GOLGA4, GOLM2, GPALPP1, GPAM, GPC1, GPT, GPX7, GRHL1, GRSF1, H1-0, HACD3, HACL2, HASPIN, HAUS2, HAUS5,
HAX1, HBS1L, HDDC3, HEPACAM, HIBADH, HIBCH, HMG20A, HMOX2, HNRNPA1, HNRNPA1L2, HNRNPA1L3, HOXB3, HPS3, HROB, HSD17B14, HTATIP2, HYKK, IFT140, IMMP1L, IMPA2, INO80E, INPPL1, INTS11, INTS14, INVS,
IP6K3, IPO11, IPO5, IPO8, ITGB3BP, ITGB6, IYD, JKAMP, JPT2, JTB, KCNC1, KCNC4, KCNJ10, KCNN4, KCTD9, KDELR3, KIAA0319L, KIF3C, KIFBP, KIT, KLC2, KLHDC3, KLHL17, KLHL27, L3HYPDH,
LACC1, LAMA5, LAMB1, LANCL1, LARS2, LATS1, LCORL, LDAH, LEPROT, LETMD1, LIAS, LIMA1, LIMS2, LIPA, LMAN2L, LNP1, LNX2, LPIN3, LRRC20, LRRC71, LYG2, LYPLAL1, MAN2C1, MAP2K1, MAP4,
MAP4K3, MAPK3, MAPK8IP1, MAPRE3, MARCHF2, MBIP, MBNL2, MCAM, MCAT, MCFD2, MCRIP2, MED7, MEIS1, METTL14, MFGE8, MFSD2A, MIF, MIGA2, MIMS2, MINK1, MMS22L, MOSPD1, MRAS, MRPL11, MRPL34,
MRPL49, MRPL58, MRPS12, MSANTD4, MSH6, MTARC2, MTBP, MTERF4, MTFR1L, MTMR10, MTMR2, MTMR6, MTRES1, MTURN, MTX2, MVB12A, MYO1B, MYO1D, MYO1G, MYOM1, NAA50, NAP1L4, NCDN, NCEH1, NDC80,
NDST1, NDUFAF3, NET1, NFE2L1, NHEJ1, NHLRC2, NIT2, NOP10, NOXA1, NPAT, NR2F6, NSL1, NT5M, NTPCR, NUCKS1, NUDC, NUDT12, NUDT13, NUDT16L1, NUDT19, NUDT2, NUDT22, NUDT9, NUMBL, NUP133,
NUP43, NUP93, NXN, OAZ2, OCRL, OSBPL5, OXLD1, P4HTM, PARG, PARP1, PARP16, PCDHA13, PCNA, PDCD2, PDE4DIP, PDGFB, PDGFRL, PDK3, PDK4, PDLIM5, PDSS2, PEA15, PEMT, PEX11B, PEX14,
PEX7, PFDN5, PFKL, PGM1, PGPEP1, PGRMC2, PHACTR4, PHC1, PHF20, PHKB, PI4K2B, PIANP, PIGL, PIGM, PIGN, PIGX, PKD2, PKMYT1, PLA2G12A, PLA2G15, PLCD1, PLD3, PLIN3, PLK4, PLOD2,
PLPPR2, PLS1, PLXDC1, PM20D1, PMM1, POFUT1, POGLUT1, POGLUT3, POLE3, POLR1A, POLR3K, POMK, PON2, PPARA, PPFIBP2, PPIE, PPME1, PPP1R3C, PPP2R3A, PPP2R5D, PPP3CA, PPP5C, PRKAR1B, PRKDC, PRMT3,
PRRX2, PSMD5, PTDSS1, PTGES2, PTK7, QRSL1, RAB26, RAB30, RAB3A, RAB3GAP2, RABGAP1, RAD1, RAD51D, RAD54B, RAD9A, RANBP10, RAPGEFL1, RCAN3, RCBTB2, RCCD1, RDH10, RDH13, REEP4, REEP5, REEP6,
RFC5, RHBDL1, RHOC, RHOT1, RIC3, RINT1, RNF123, RNF128, RNF135, RNF157, RNF170, RNF207, RNF34, RNF43, RPA1, RPA3, RPP40, RPS6KC1, RPUSD1, RSPO1, RTF1, RUSC2, SACM1L, SCAMP5, SCARB2,
SCN8A, SCOC, SEC31B, SEMA4G, SEPTIN6, SETD6, SF3A3, SFXN3, SGCB, SGPL1, SH3RF3, SHLD2, SIGMAR1, SIRT2, SIRT3, SLC16A13, SLC1A3, SLC22A23, SLC25A13, SLC25A15, SLC27A4, SLC31A1, SLC35G2, SLC38A12, SLC38A7,
SLC39A1, SLC39A9, SLC3A1, SLC48A1, SLC9A1, SLMAP, SMAD1, SMAD2, SMAD5, SMCO1, SMIM1, SMIM13, SMIM30, SNTA1, SNUPN, SNX17, SNX24, SOCS4, SORT1, SPATA20, SPIDR, SPOCK2, SRD5A1, SRP68, SRP9,
SSB, SSRP1, ST3GAL5, STAP1, STAR, STRADA, SUMO3, SUOX, SUV39H1, TACR2, TAFAZZIN, TARBP2, TARS2, TBC1D22B, TBCCD1, TBCEL, TCAIM, TCTA, TEK, TEN1, TEX261, TEX9, TGFB1I1, TGFB3, THAP11,
THEM4, THRA, TIMM21, TIMM22, TIMP4, TK1, TLCD1, TM2D1, TM4SF1, TM7SF3, TMED4, TMEM106B, TMEM106C, TMEM109, TMEM120B, TMEM128, TMEM143, TMEM204, TMEM218, TMEM234, TMEM237, TMEM8B, TMEM9, TMEM98, TMX3,
TNPO3, TNXA, TNXB, TOMM5, TPRN, TRAF5, TRAPPC1, TRAPPC3, TRAPPC6B, TRIM2, TRIM37, TRIM44, TROAP, TSEN15, TSLIG3A, TSPAN12, TSPOAP1, TSPYL2, TSPYL4, TTC7B, TTYH1, TUBB4A, TUBG1, TULP4, TUT4,
TWSG1, TXNRD1, TXNRD3, UAP1L1, UBA5, UBN2, UBXN2A, UCHL3, UGDH, ULK2, UQCC1, UQCRC2, USH1C, USO1, USP22, USP46, USP5, USP8, UTP11, VAMP1, VASN, VAV3, VGLL4, VHL, VKORC1L1,
VMA21, VPS25, VPS26C, VWA8, WDFY2, WDR54, WIPF3, WWP1, XPNPEP3, YARS2, YEATS2, YIPF7, ZDHHC21, ZDHHC9, ZFP2, ZFP69, ZFYVE19, ZMYND8, ZNF23, ZNF346, ZNF395, ZNF48, ZNF512, ZNF667, ZNF689,
ZSCAN12, ZYG11B
